Relations of Homo sapiens ABHD10 in curated interaction databases, through Pathway Commons

ABHD10 interacts with AARS2 (BioGRID) [PMID 34079125]; ACSF3 (BioGRID) [PMID 33961781]; AIFM1 (DIP) [PMID 26455799]; ANXA5 (BioGRID) [PMID 31536960]; APP (BioGRID) [PMID 21832049]; ARL2BP (DIP) [PMID 26455799]; ARL3 (IntAct/DIP) [PMID 26455799]; C1QBP (BioGRID) [PMID 32877691]; CALM1 (BioGRID) [PMID 35271311]; CALM2 (BioGRID) [PMID 35271311]; CALM3 (BioGRID) [PMID 35271311]; CFAP36 (DIP) [PMID 26455799]; CISD3 (BioGRID) [PMID 27499296]; CLPP (BioGRID) [PMID 31056398, 32628020]; COX8A (BioGRID) [PMID 34079125]; CS (BioGRID) [PMID 32877691, 34079125]; CSNK1D (IntAct/BioGRID) [PMID 32707033]; CYP24A1 (BioGRID) [PMID 33961781]; D2HGDH (BioGRID) [PMID 33961781]; DARS2 (BioGRID) [PMID 33961781]; DLD (IntAct/BioGRID) [PMID 29128334]; DNAAF9 (DIP) [PMID 26455799]; EGLN3 (BioGRID) [PMID 26972000]; EHMT1 (BioGRID) [PMID 33961781]; ELAVL1 (BioGRID) [PMID 19322201].
ABHD10 interacts with FASTKD3 (BioGRID) [PMID 32877691]; FGFR2 (IntAct/BioGRID) [PMID 35384245]; FMC1 (BioGRID) [PMID 33961781]; FOXK1 (IntAct/BioGRID) [PMID 25609649]; FOXK2 (IntAct/BioGRID) [PMID 25609649]; GAPDHS (BioGRID) [PMID 33961781]; GATD3 (BioGRID) [PMID 32877691]; H2AX (IntAct/BioGRID) [PMID 20000738]; HADHB (BioGRID) [PMID 33961781]; HNF4A (BIND) [PMID 14988562]; HSCB (IntAct/BioGRID) [PMID 28380382]; HSPBAP1 (BioGRID) [PMID 33961781]; HSPD1 (IntAct/BioGRID) [PMID 29568061, 33961781]; HTRA2 (BioGRID) [PMID 31536960]; IFIH1 (IntAct) [PMID 29251827]; IMMP2L (IntAct/BioGRID) [PMID 31617661]; INPP5K (IntAct/BioGRID) [PMID 28514442, 33961781]; KCMF1 (IntAct/BioGRID) [PMID 25582440, 26186194, 28514442, 33961781]; LARS2 (BioGRID) [PMID 33961781]; LONP1 (BioGRID) [PMID 33961781]; LRRK2 (IntAct) [PMID 31046837]; MAP1LC3B (BioGRID) [PMID 31006538]; MAPT (BioGRID) [PMID 36634849]; MCCC1 (BioGRID) [PMID 33961781]; MDH1 (BioGRID) [PMID 31536960].
ABHD10 interacts with MGST3 (IntAct) [PMID 29568061]; MKNK1 (BioGRID) [PMID 33961781]; MRM1 (BioGRID) [PMID 29568061]; NAXE (BioGRID) [PMID 31536960]; NDUFAF7 (BioGRID) [PMID 33961781]; NFS1 (BioGRID) [PMID 33961781]; NFU1 (BioGRID) [PMID 31536960]; NME4 (BioGRID) [PMID 27499296]; OAT (BioGRID) [PMID 31536960]; PAGE1 (BioGRID) [PMID 33961781]; PDE6D (DIP) [PMID 26455799]; PDHA1 (BioGRID) [PMID 34079125]; PDK1 (IntAct/BioGRID) [PMID 29568061]; PITRM1 (BioGRID) [PMID 31536960]; PMPCA (BioGRID) [PMID 31536960, 32877691]; PMPCB (BioGRID) [PMID 31536960, 32877691]; POGLUT3 (BioGRID) [PMID 31536960]; PRKCI (IntAct/BioGRID) [PMID 31980649]; REXO2 (BioGRID) [PMID 31536960]; RMDN3 (BioGRID) [PMID 33961781]; RPL23 (DIP) [PMID 26455799]; RPS27A (DIP) [PMID 26455799]; RPUSD4 (BioGRID) [PMID 32877691]; RTN4 (BioGRID) [PMID 35271311]; SF1 (BioGRID) [PMID 33961781].
ABHD10 interacts with SMAD4 (BioGRID) [PMID 31932471]; SOD2 (BioGRID) [PMID 31536960]; SQSTM1 (IntAct/BioGRID) [PMID 20562859]; SUCLA2 (BioGRID) [PMID 31536960]; SUCLG1 (BioGRID) [PMID 31536960]; SUCLG2 (BioGRID) [PMID 31536960]; TRAP1 (BioGRID) [PMID 34079125]; TRIM67 (BioGRID) [PMID 36215168]; TRMT61B (IntAct/BioGRID) [PMID 29568061]; TULP3 (BioGRID) [PMID 33187986]; TXNDC12 (BioGRID) [PMID 31536960, 35831314]; UBA52 (DIP) [PMID 26455799]; UBB (DIP) [PMID 26455799]; UBC (DIP) [PMID 26455799]; UBE2A (BioGRID) [PMID 25582440]; UBE2B (BioGRID) [PMID 25582440]; UBR4 (BioGRID) [PMID 33961781]; UBR5 (BioGRID) [PMID 33961781]; UNC119 (DIP) [PMID 26455799]; UNC119B (DIP) [PMID 26455799]; VWA8 (BioGRID) [PMID 33961781]; YARS2 (BioGRID) [PMID 33961781]; YWHAB (DIP) [PMID 26455799]; YWHAG (DIP) [PMID 26455799]; YWHAH (DIP) [PMID 26455799].
ABHD10 interacts with YWHAQ (DIP) [PMID 26455799]; YWHAZ (DIP) [PMID 26455799]; ZMAT2 (BioGRID) [PMID 33961781]; ZNF462 (BioGRID) [PMID 33961781]; ZZEF1 (BioGRID) [PMID 33961781].